Organism: Mus musculus
Source: Enrichr library TRRUST Transcription Factors 2019
Set type: curated targets of a transcription factor
Resource: https://www.grnpedia.org/trrust/

Genes (10):
- Rho (rhodopsin)
- Kcnv2 (potassium channel, subfamily V, member 2)
- Mef2c (myocyte enhancer factor 2C)
- Nr2e3 (nuclear receptor subfamily 2, group E, member 3)
- Pde6a (phosphodiesterase 6A, cGMP-specific, rod, alpha)
- Pde6b (phosphodiesterase 6B, cGMP, rod receptor, beta polypeptide)
- Ppp2r5c (protein phosphatase 2, regulatory subunit B', gamma)
- Prph2 (peripherin 2)
- Rbp3 (retinol binding protein 3, interstitial)
- Sag (S-antigen, retina and pineal gland (arrestin))

Set: NRL mouse
